Abdominal aortic aneurysm
Homo sapiens, Enrichr library Rare Diseases GeneRIF ARCHS4 Predictions

Set type: genes associated with a disease
Resource: https://www.ncbi.nlm.nih.gov/gene/about-generif

Genes (200):
ABCD1, ACP2, ACP5, ACSL1, AMPD3, ANO6, ANPEP, ANXA11, AP5B1, ARAP1, ARHGAP31, ARHGEF10L, ARHGEF11, ARHGEF2, BCL3, C1QA, C1QC, C1R, C1S, C2, C3AR1, CCR1, CCR5, CCRL2, CD14,
CD163, CD4, CD68, CD81, CEBPB, CEBPD, CHMP4B, CHPF2, CHST15, CLCN7, CMKLR1, CREG1, CSF1R, CTDSP1, CTSA, CTSB, CTSD, CTSH, CTSL, CTSZ, CXCL16, CYBB, CYP27A1, DRAM1, EFHD2,
EHBP1L1, EHD1, ELF4, ELL, EMILIN2, ENG, EPAS1, FAM20C, FCGRT, FLVCR2, FOSL2, FTL, FURIN, GAA, GAK, GM2A, GNAI2, GNS, GPR84, GRINA, GRN, GSN, H6PD, HCK, HELZ2,
HEXB, ICAM1, IER3, IFI30, IFNGR2, IGF2R, IL10RA, IL13RA1, ISY1-RAB43, KHNYN, LAMB2, LAMP1, LASP1, LHFPL2, LILRB2, LILRB4, LITAF, LRP1, LRP10, MAN2B1, MAP2K3, MAPKAPK2, METRNL, MGAT1, MINK1,
MMP14, MMP19, MOB3C, MSC, MVP, MYH9, MYO9B, NAGLU, NCF2, NDST1, NFKB2, NINJ1, NPL, NUCB1, OGFR, OSCAR, PFKFB3, PICALM, PIK3R5, PILRA, PLAUR, PLEKHM2, PLEKHO2, PLXND1, PNPLA6,
PPARD, PPP1R18, PRKCD, PSAP, PXDC1, RAB20, RAB35, RAB5C, RAB7B, RAPGEF1, RELB, RIPK1, RNF19B, RRAS, RRBP1, RXRA, SBNO2, SDF4, SECTM1, SELENOP, SIGLEC1, SIGLEC9, SIRPA, SLC12A4, SLC15A3,
SLC16A3, SLC38A10, SLC43A2, SLCO2B1, SNX9, SOCS3, SPHK1, SPSB1, SQOR, SRC, STAB1, STAT6, STK40, STOM, STX11, TBC1D2B, TCIRG1, TEP1, TFE3, TGFB1, TGFBR2, TGOLN2, TICAM1, TIMP2, TLN1,
TLR2, TLR4, TMBIM1, TMEM127, TNFAIP2, TNFRSF14, TNFRSF1A, TNFRSF1B, TNIP1, TNS3, TOM1, TPCN1, TPP1, TRIM25, TRIP10, TSPAN4, TYMP, UNC93B1, VASP, VSIG4, WDR1, WDR81, ZC3H12A, ZDHHC5, ZYX
